# Guf1

Organism: Mus musculus
Source: miEAA, miRTarBase mature

microRNAs (2):
mmu-miR-15a-5p, mmu-miR-758-3p
